Transcription factor: SIX1 (SIX homeobox 1)
Species: Homo sapiens
Database: ChEA3 tissue library, adipose
Content: genes co-expressed with the factor in samples of this tissue

Co-expressed genes (300):
MAB21L2, RBM46, PCDHB2, PCDHA2, MOGAT2, PCDHGB6, PCDHA12, SULT1E1, CNTN5, CMBL, EDNRA, PEBP4, NLRP2, LHX8, DLX1, MSX2, MEF2B, PI15, ZSCAN1, FRZB, COL4A5, TRIM67, CDO1, PPM1H, GPR62,
IGFBP2, LINC03040, PRSS35, PLCH1, IDH2, CCDC190, GEMIN8P4, AMH, SLC2A12, PRRT4, WLS, C19orf81, MAGED2, S100A5, TGFB2, P3H2, DLX2, CDHR1, FDFT1, MMP23A, PKIB, PPIF, CLCN4, ERG28, CLPTM1,
GAL3ST3, CASQ2, GPR37, DHCR24, FABP3, CACNA2D4, KCNK12, TUBB2B, IGF2, AP000344.4, GDE1, TP53INP2, SC5D, C4B, KLF5, NID2, B4GAT1, AACS, DGAT2, COL11A1, APOE, PCDHA11, FAM171A2, PLEKHH1, PCDHGB1,
COL9A3, MAB21L1, PIGS, CXXC5, COL27A1, NXPH4, MMUT, PEBP1, PRR18, TMPRSS5, IVD, CALY, ENDOD1, COL21A1, SLC25A42, ECEL1P2, DNAJC30, ARHGEF16, MAGEL2, KIAA1755, DKK2, ARMC12, SLC2A5, WFIKKN2, LCNL1,
SLC33A2, PAPLN, XXBAC-BPG248L24.12, EPHA7, MID1IP1, FRMD7, SREBF1, APMAP, SAMD10, OGDHL, AC020915.2, LRIT2, FDPS, CRH, CCND3, RP11-96J19.4, PIGQP1, UBTD1, NEUROG3, RP1-34B20.4, GSDMC, ZDHHC3, BMP1, CD82, TRIM9,
GDF5, SLC20A2, RETREG1, FADS2, PNPLA3, PGRMC1, NFS1, ABCG1, DHCR7, SLC22A1, EMC10, NDST4, ALDH4A1, SCD, HK2, ARHGAP23, SREBF2, NKAIN4, RGS9BP, RP13-395E19.2, RHBDL1, PSD2, ATP6AP1, BUD13P1, CCDC160,
CYP21A1P, PLA2R1, RP11-359E7.3, TTC29, GSPT2, SULT4A1, RTL8B, AC016629.7, OCA2, RP11-712B9.5, RAD51AP2, SLC4A11, AC234582.1, OBSL1, SLITRK6, GPC5, THRSP, SNRPN, ALDH1L1, MAGEF1, GABRR2, DYRK1B, SALL1, FIBIN, DBI,
RPS15AP36, PACSIN3, F2RL2, LRRC31, AC004754.3, POU3F1, CYB5D2, PNKD, DAG1, C9orf43, TM7SF2, SPATA45, PC, BBLN, RTN4RL1, GLIS1, NR2F2, PIK3R2, GNAS, FLRT3, ABCB8, EDN2, MATN3, TKT, ADCY5,
UCP1, KLRG2, APEX2, NAT2, SLC4A2, RP11-248E9.7, SLC6A8, PPARGC1A, ELAVL2, FZD2, RP11-434D2.9, CACNA1H, CCDC106, MAGED4, JPH3, CHST2, PFN2, ENTPD2, SPTSSA, RP11-554D14.2, EVI5L, AMN, CSPG5, TFAP2B, LDLRAP1,
LIN28B, AL358852.1, AC255093.1, INPP5F, LCN12, MST1P2, LDAH, INHA, CYB5R1, OBSCN-AS1, ICAM5, AC018755.16, RAB41, HSPB8, CTXN1, MAGEB2, LSS, TM2D2, SQLE, FAM234A, PRUNE2, FOXD4L1, SLC44A5, TMSB4XP6, CYB5R3,
MMP23B, FASN, CTD-2554C21.1, DMRTA1, B4GALNT4, NR2F6, CTD-2008P7.6, CYB561A3, CACNA1I, FMO6P, TSPO, ZSWIM2, PSKH1, PLAAT2, NUDT16L1, CASTOR1, PTGDS, NPW, ACHE, PCDHA1, CAMKMT, SLC22A17, ACO2, NDUFS2, ZNF385B,
APOO, CKMT1A, C4A, SLC7A10, LPIN1, ADAMTS13, GPR137, MYOM2, SIRT4, FHL2, GPT2, CH507-236L23.2, CH507-338C24.2, MAGED1, CLDN15, APLP1, CRELD1, CCDC92, FGFRL1, EXTL3, C1orf198, CHPF, ADAM23, ACTG2, CRACD
